ABC-type iron-sulfur cluster transporter activity
Homo sapiens, Gene Ontology annotations

Catalysis of the reaction: ATP + H2O + iron-sulfur cluster(in) = ADP + phosphate + iron-sulfur cluster(out).

Identifier: GO:0140481
Synonyms: ATPase-coupled Fe-S cluster transmembrane transporter activity
Parent terms: is a ABC-type transporter activity
Aspect: molecular function
Evidence codes: IDA direct assay; IMP mutant phenotype

Genes annotated directly (1):
- ABCB7 (ATP binding cassette subfamily B member 7): enables, IMP PMID:33157103

Complexes and other annotated entities (1):
- ABCB10 (ATP binding cassette subfamily B member 10): enables, IDA PMID:30765471
